chloramphenicol
Homo sapiens, DSigDB

Evidence: text mining of abstracts

Genes named with it (16):
- BBS9 (Bardet-Biedl syndrome 9): PMID 21365859, 20737139, 24282961, 23073813, 22239615, 21140679
- SERPINF2 (serpin family F member 2): PMID 19191167, 20608776, 21955448, 25022292, 24031759, 23202673
- CSH1 (chorionic somatomammotropin hormone 1): PMID 21714978, 23522635, 23537554, 22737489, 24324223, 24030588
- ATP8A2 (ATPase phospholipid transporting 8A2): PMID 21979074, 22905180, 20381501, 23803418, 20338993, 25015528
- LAT2 (linker for activation of T cells family member 2): PMID 24506010, 20074643, 23357316, 24960293, 24370969
- SUMF2 (sulfatase modifying factor 2): PMID 21163830, 21504594, 20223901, 22883729, 19995930, 23273480
- PRDX2 (peroxiredoxin 2): PMID 22143519, 20954009, 25084670, 20220788, 22004526, 24176019
- KSR1 (kinase suppressor of ras 1): PMID 22592782, 22422170, 21801759, 22076760, 21262297, 21829960
- IGLL1 (immunoglobulin lambda like polypeptide 1): PMID 22187358, 21500368, 24206436, 25025411, 20624632
- DHFR (dihydrofolate reductase): PMID 22179135, 21281423, 22500933, 24450054, 23475087
- PHETA1 (PH domain containing endocytic trafficking adaptor 1): PMID 22524539, 23264453, 22133188, 24960293, 21824136, 23898996
- LNPEP (leucyl and cystinyl aminopeptidase): PMID 23395526, 23768321, 21168562, 20884291, 20637590, 24728007
- CFB (complement factor B): PMID 24305329, 24346046, 23803418, 24257255, 22594449, 19671710
- SLC7A1 (solute carrier family 7 member 1): PMID 24003598, 23456267, 21500234, 22294317, 20954009, 21492900
- CD4 (CD4 molecule): PMID 24574650, 24386229, 22371831, 20406428, 23075077, 21975161
- CYLD (CYLD lysine 63 deubiquitinase): PMID 21167172, 24191448, 23107502, 25063088, 20374640, 25101188
